18S rRNA (adenine(1779)-N(6)/adenine(1780)-N(6))-dimethyltransferase activity
Homo sapiens, Gene Ontology annotations

Catalysis of the reaction: 4 S-adenosyl-L-methionine + adenine(1779)/adenine(1780) in 18S rRNA = 4 S-adenosyl-L-homocysteine + N(6)-dimethyladenine(1779)/N(6)-dimethyladenine(1780) in 18S rRNA.

Identifier: GO:0052909
Parent terms: is a rRNA (adenine-N6,N6-)-dimethyltransferase activity
Aspect: molecular function
Evidence codes: IEA electronic annotation; IMP mutant phenotype

Genes annotated directly (1):
- DIMT1 (DIM1 rRNA methyltransferase and ribosome maturation factor): enables, IMP PMID:25851604; IEA
